# Leukemia_Marina10_35genes

Organism: Homo sapiens
Source: GeneSigDB
Tissue: Leukemia
Study organism: Human
Platform: Custom cDNA Array
Source paper: PMID 20124481, Table21

Table 2. Candidate antigens showing increased antibody reactivity after compared with before DLI for patients A and B

Genes (31):
UQCRH, PABIR1, FAM131C, MPP7, SERBP1, SPZ1, CHD2, CALU, SH3RF2, MKNK1, SSBP3, ZFYVE19, HOXA1, OARD1, ARPC4, CDC20B, NHERF1, PDCD4, USE1, UCHL3, C9orf78, POLR3D, WWP2, SCEL, DFFA,
LCP2, SLC7A6OS, SRPK2, AC008810.1, OGFOD1, DAPK3
